Organism: Homo sapiens
Source: Enrichr library HMDB Metabolites
Set type: enzymes and proteins linked to a metabolite
Resource: http://www.hmdb.ca/downloads

Genes (16):
PAFAH1B1, PAFAH1B2, PAFAH1B3, PAFAH2, PLA2G10, PLA2G12B, PLA2G1B, PLA2G2A, PLA2G2D, PLA2G2E, PLA2G2F, PLA2G3, PLA2G4A, PLA2G4B, PLA2G5, PLA2G6

Set: 1-octadecyl-sn-glycero-3-phosphocholine (HMDB11149)
